complex cortical dysplasia with other brain malformations 4
Xenopus tropicalis, Alliance of Genome Resources disease annotations

A complex cortical dysplasia with other brain malformations that has material basis in autosomal dominant inheritance of heterozygous mutation in the tubulin gamma 1 gene on chromosome 17q21.

Identifier: DOID:0090138
Synonyms: CDCBM4
Parent terms: is a autosomal dominant disease; is a complex cortical dysplasia with other brain malformations
Evidence codes: IEA electronic annotation

Associated genes (1):
- tubg1 (tubulin gamma 1): implicated via orthology, IEA based on TUB4 (Sce), TUBG1 (Hsa), Tubg1 (Mmu)
